# Juvenile osteoporosis

Organism: Homo sapiens
Source: Enrichr library Rare Diseases AutoRIF Gene Lists
Set type: genes associated with a disease
Resource: https://amp.pharm.mssm.edu/geneshot/

Genes (24):
- WNT10B (Wnt family member 10B)
- TPH1 (tryptophan hydroxylase 1)
- LRP5 (LDL receptor related protein 5)
- NDP (norrin cystine knot growth factor NDP)
- HTR1B (5-hydroxytryptamine receptor 1B)
- CAST (calpastatin)
- WNT3A (Wnt family member 3A)
- LRP6 (LDL receptor related protein 6)
- DKK2 (dickkopf Wnt signaling pathway inhibitor 2)
- BCR (BCR activator of RhoGEF and GTPase)
- FZD4 (frizzled class receptor 4)
- PTH (parathyroid hormone)
- RUNX2 (RUNX family transcription factor 2)
- AXIN1 (axin 1)
- COL1A2 (collagen type I alpha 2 chain)
- SCN8A (sodium voltage-gated channel alpha subunit 8)
- SELL (selectin L)
- NAV1 (neuron navigator 1)
- DKK1 (dickkopf Wnt signaling pathway inhibitor 1)
- FOS (Fos proto-oncogene, AP-1 transcription factor subunit)
- WNT1 (Wnt family member 1)
- COL1A1 (collagen type I alpha 1 chain)
- PLS3 (plastin 3)
- SOST (sclerostin)
